# TORC2 complex binding

Organism: Macaca mulatta
Source: Gene Ontology annotations
Aspect: molecular function
Evidence codes: IEA electronic annotation

Binding to a TORC2 complex.

Genes annotated directly (2):
- AKT1 (AKT serine/threonine kinase 1): enables, IEA
- NCKAP1L (NCK associated protein 1 like): enables, IEA

Identifier: GO:1904841
Synonyms: rapamycin and nutrient-insensitive TOR complex binding; TOR complex 2 binding; TORC 2 complex binding; TORC2 binding
Parent terms: is a protein-containing complex binding
